Life stage: 458 min post first-cleavage Ce
Species: Caenorhabditis elegans
Database: WormBase development annotations
Description: The time period encompassing the 458th minute post first cleavage at 20 Centigrade with respect to Sulston's lineage tree.
Identifier: WBls:0000569
Parent terms: is a occurrent; is a C. elegans life stage occurring during 1.5-fold embryo; part of 1.5-fold embryo Ce

Genes expressed at this stage: WBPaper00040986 (56):
- lin-26 (Transcription factor lin-26)
- nhr-25 (Nuclear hormone receptor family member nhr-25)
- ceh-16 (Homeobox protein engrailed-like ceh-16)
- saeg-2 (Suppressor of activated egl-4 protein 2)
- dhhc-10 (Palmitoyltransferase)
- lin-39 (Homeobox protein lin-39)
- glp-1 (glp-1/Notch intracellular domain)
- rad-54.L2 (Helicase ARIP4;Helicase ATP-binding domain-containing protein)
- F21D5.9 (C2H2-type domain-containing protein)
- C50F7.5 (Basic proline-rich protein)
- pha-4 (Defective pharyngeal development protein 4)
- ceh-41 (Homeobox domain-containing protein)
- pal-1 (Homeobox protein pal-1)
- ges-1 (Gut esterase 1)
- tbx-8 (T-box transcription factor tbx-8)
- eor-1 (C2H2-type domain-containing protein;Zinc finger protein)
- nhr-49 (NR LBD domain-containing protein;Nuclear hormone receptor family member nhr-49)
- elt-1 (GATA-type domain-containing protein;Transcription factor elt-1)
- cdc-5L (Cell division cycle 5-like protein)
- nhr-171 (Nuclear receptor domain-containing protein)
- egl-5 (Homeobox protein egl-5)
- cep-1 (Transcription factor cep-1)
- unc-130 (Forkhead box protein unc-130)
- lsy-27 (Zinc finger protein lsy-27)
- sup-37 (C2H2-type domain-containing protein)
- fkh-4 (Forkhead box protein fkh-4)
- dsl-1 (Delta-like protein dsl-1)
- gadr-1 (pseudo)
- alr-1 (Homeobox ARX homolog alr-1)
- moe-3 (CCCH-type zinc finger protein moe-3)
- zip-8 (bZIP transcription factor 8)
- ceh-21 (Homeobox protein ceh-21)
- rbm-26 (C3H1-type domain-containing protein;RRM domain-containing protein)
- nfyb-1 (Nuclear transcription factor Y subunit nfyb-1)
- myrf-2 (Myelin regulatory factor homolog 2, N-terminal)
- swsn-7 (ARID domain-containing protein;SWI/SNF chromatin remodeling complex subunit swsn-7)
- ceh-43 (Homeobox domain-containing protein;Homeobox protein ceh-43)
- ama-1 (DNA-directed RNA polymerase II subunit RPB1)
- R144.3 (C2H2-type domain-containing protein)
- madf-10 (MADF domain-containing protein)
- sdz-28 (BTB domain-containing protein)
- ceh-6 (Homeobox protein ceh-6)
- nhr-68 (NR LBD domain-containing protein;Nuclear hormone receptor family member nhr-68)
- attf-4 (AT hook-containing protein attf-4)
- C25D7.10 (TPT domain-containing protein)
- tps-2 (Alpha,alpha-trehalose-phosphate synthase;Trehalose-6-phosphate phosphatase C-terminal domain-containing protein)
- die-1 (C2H2-type domain-containing protein)
- mnm-2 (Zinc finger protein mnm-2)
- elt-6 (Transcription factor elt-6)
- cnd-1 (Neurogenic differentiation factor 1)
- mab-5 (Homeobox protein mab-5)
- nhr-23 (Nuclear hormone receptor family member nhr-23)
- egl-27 (Egg-laying defective protein 27;GATA-type domain-containing protein)
- nhr-69 (Nuclear hormone receptor family member nhr-69)
- pgp-3 (Multidrug resistance protein pgp-3)
- ttx-3 (LIM/homeobox protein ttx-3)
